# HDAC3

Organism: Homo sapiens
Source: Harmonizome dataset Hub Proteins Protein-Protein Interactions
Set type: hub protein
Association: protein-hub protein associations from aggregated protein-protein interaction data
Measurement: association by data aggregation

histone deacetylase 3. Histones play a critical role in transcriptional regulation, cell cycle progression, and developmental events. Histone acetylation/deacetylation alters chromosome structure and affects transcription factor access to DNA. The protein encoded by this gene belongs to the histone deacetylase/acuc/apha family. It has histone deacetylase activity and represses transcription when tethered to a promoter. It may participate in the regulation of transcription through its binding with the zinc-finger transcription factor YY1. This protein can also down-regulate p53 function and thus modulate cell growth and apoptosis. This gene is regarded as a potential tumor suppressor gene. [provided by RefSeq, Jul 2008] (NCBI Entrez Gene Database, 8841)

Genes (159):
CCT5 HDAC3 CBFA2T2 PAPOLA CTBP1 GTF2IRD1 SAP30L PPP4R1 SMARCA4 NCOR2 IKZF1 ETV6 PPP4C BCOR DACH1 VHL TP53 RARA GATA1 SRY SUV39H1 PARP1 HIF1A PROX1 KAT2B
SPI1 CCND1 KDM4A HIF1AN CORO2A MBD1 THAP7 HNF4A TMPO DAXX MOB1A TNFRSF14 HSPA4 MYC PCIF1 NFKB1 RBL1 H4C1 BCL3 SRC THRA PBX1 HDAC7 GMNN HDAC9
BAG1 OVOL1 THRB PIAS2 CEBPD TCP1 NR0B2 SAP30 HSPA8 INSM1 NRIP1 SMAD7 CREBBP NUDT21 GTF2I PHB2 RBM15 USP15 EMD STAT1 ARID4A BRMS1 RBBP4 MAFK TBX3
NR2C2 RBBP7 CSNK2A1 ESR1 JUN TBL1XR1 SAFB TBL1X NR2C1 HDAC4 GCM1 CREB3 HDAC1 MAPK11 CNOT2 SRF UBC ZBTB16 NACC1 TLE1 RUNX2 PPARD TAB2 RUNX1T1 LIN54
NCOR1 SMYD1 EED KLF6 STAT3 MEF2D RUNX1 AKT1 TLE5 NR2E3 NFKBIA PCYT1A YY1 SF3B1 DHX30 TCF19 MAGEA2 PPARG PRAM1 CBFA2T3 GATA3 PCED1A HDAC10 ZNF148 RXRA
ATXN3 SYK EWSR1 ZFP36 NFATC1 ANKRD11 SIN3A ANKRD12 PML ZBTB33 RB1 IL16 ALMS1 XPO1 CNTN2 EP300 RELA THAP11 ZBTB7A SP1 AR SKI PPA1 TBL1Y GATA2
REPIN1 HDAC5 NR2E1 GPS2 SREBF2 LCOR HR BCL11B SAFB2

Link: http://www.ncbi.nlm.nih.gov/gene/8841
